Organism: Nakaseomyces glabratus CBS 138
Source: Candida Genome Database phenotype annotations

Genes whose perturbation gives this phenotype (1):
- UPC2A: null, haploid, classical genetics PMID:21199190

Phenotype: anaerobic growth: decreased rate
Growth in the absence of oxygen.
